Organism: Homo sapiens
Source: Harmonizome dataset PFOCR Pathway Figure Associations 2023
Set type: pathway

Genes (10):
BCL2L1, CCND1, IL10, IL10RA, IL6, LEP, NFKBIA, SOD2, TLR4, TNF

Set: PMC2819165__F2
Genetic Susceptibility to Lymphoma (Pathway Figure Optical Character Recognition, )
Study: PMC2819165
Link: https://pfocr.wikipathways.org/figures/PMC2819165__F2.html
